Phenotype: nutrient utilization: abnormal
Species: Saccharomyces cerevisiae S288C
Database: Saccharomyces Genome Database phenotype annotations
Description: The ability to utilize specified substances as nutrients.
Child terms with annotated genes: nutrient utilization: abnormal (5'-S-methyl-5'-thioadenosine) (4)

Genes whose perturbation gives this phenotype (2):
- BDS1 (sulfuric ester hydrolase): null, classical genetics, incapable of using alkyl and aryl-sulfates as sulfur sources PMID:15947202
- DUG1 (metallodipeptidase): null, classical genetics, cannot utilize glutathione as a sole source of sulfur PMID:17179087

Further genes annotated to more specific terms (4):
MEU1 ADI1 MDE1 UTR4
